Module: M14.66 Inflammation
Species: Homo sapiens
Database: BloodGen3 blood transcription modules
Module aggregate: A33
Method: co-expression across 16 blood transcriptome conditions

Genes (16):
VCPKMT, ACAP2, NSMAF, RAB21, RESF1, UBE2W, BTBD10, TOR1AIP1, BID, SLC71A1, PRKAR1A, DDX3X, MAP4K4, FBXO11, NEDD9, SNX13
